HSPG2 (Homo sapiens): relations recorded in curated interaction databases

HSPG2 interacts with ADD1 (IntAct/BioGRID) [PMID 26496610]; APP (HPRD) [PMID 9136074]; ATF7IP (BIND/HPRD) [PMID 15231748]; ATN1 (IntAct/BioGRID/HPRD) [PMID 16713569]; B4GALT4 (BioGRID) [PMID 33961781]; BMP1 (HPRD) [PMID 15591058]; BRICD5 (BioGRID) [PMID 33961781]; CACNA1A (IntAct/BioGRID) [PMID 21078624]; CAMKV (BioGRID) [PMID 33961781]; CCDC22 (IntAct/BioGRID) [PMID 26496610]; CCN2 (HPRD) [PMID 12811819]; CLEC14A (BioGRID) [PMID 23979707]; COL13A1 (HPRD) [PMID 11956183]; COL4A3 (HPRD) [PMID 7500359]; CST1 (BioGRID) [PMID 36369321]; CUL3 (BioGRID) [PMID 35563538]; CUL4A (BioGRID) [PMID 30945288]; ECM1 (HPRD) [PMID 12604605]; EDN3 (BioGRID) [PMID 33961781]; ESR2 (IntAct) [PMID 25604459]; FBLN1 (HPRD) [PMID 7500359]; FBLN2 (BioGRID/HPRD) [PMID 7500359, 9431988, 11493006]; FBN1 (HPRD) [PMID 15657057]; FBXO2 (BioGRID) [PMID 33961781]; FBXO6 (BioGRID) [PMID 22268729, 32409323, 33961781].
HSPG2 interacts with FBXW7 (BioGRID) [PMID 33658012]; FGF1 (IntAct/BioGRID) [PMID 24509440, 33961781]; FGF2 (IntAct/HPRD) [PMID 11847221, 24509440]; FGF4 (BioGRID) [PMID 33961781]; FGF7 (BIND/BioGRID/HPRD) [PMID 10702276]; FGFBP1 (BioGRID/HPRD) [PMID 11148217]; FGFR1 (IntAct) [PMID 24509440]; FGFR3 (IntAct) [PMID 24509440]; FIGLA (BioGRID) [PMID 33961781]; FLT1 (IntAct) [PMID 21596751]; FN1 (IntAct/BioGRID) [PMID 11493006, 19738201]; FNDC5 (BioGRID) [PMID 33961781]; GAA (BioGRID) [PMID 33961781]; GAR1 (IntAct/BioGRID) [PMID 26496610]; GDF9 (BioGRID) [PMID 33961781]; GFI1B (IntAct/BioGRID/HPRD) [PMID 16713569]; GLI3 (IntAct/BioGRID) [PMID 35140242]; GPC5 (BioGRID) [PMID 33961781]; GRB2 (IntAct/BioGRID) [PMID 19380743]; GRN (IntAct/HPRD) [PMID 12900424]; H2BW1 (BioGRID) [PMID 33961781]; HDAC2 (BioGRID) [PMID 30737378]; HERC5 (BioGRID) [PMID 34147029]; HSP90AA1 (BioGRID) [PMID 31273033]; IDS (BioGRID) [PMID 33961781].
HSPG2 interacts with IL17F (BioGRID) [PMID 33961781]; IL5RA (BioGRID) [PMID 33961781]; INSIG1 (BioGRID) [PMID 32322062]; ITGA2 (HPRD) [PMID 15240572]; ITGB1 (HPRD) [PMID 9431988]; KDR (IntAct) [PMID 21596751, 23374253]; KIF7 (IntAct/BioGRID) [PMID 26496610]; LAMA1 (BioGRID/HPRD) [PMID 9688542]; LOXL2 (IntAct) [PMID 31911079]; LOXL3 (BioGRID) [PMID 33961781]; MAP1LC3B (BioGRID) [PMID 29149599]; MCM2 (BioGRID) [PMID 25963833]; MTDH (BioGRID) [PMID 22199357]; NF2 (IntAct) [PMID 28514442]; NID1 (HPRD) [PMID 7500359, 11493006]; NID2 (BioGRID/HPRD) [PMID 9733643, 11493006]; PDGFA (BioGRID/HPRD) [PMID 9692901]; PDGFB (BioGRID/HPRD) [PMID 9692901]; PDPK1 (IntAct/BioGRID) [PMID 31980649]; PI15 (BioGRID) [PMID 33961781]; PRELP (BioGRID/HPRD) [PMID 11847210]; PRG2 (BioGRID) [PMID 33961781]; PRPF40A (BIND/HPRD) [PMID 15231748]; PSAT1 (BioGRID) [PMID 26344197]; PTTG1 (IntAct/BioGRID) [PMID 26496610].
HSPG2 interacts with PYHIN1 (IntAct/BioGRID) [PMID 25665578, 28077445]; SDF2L1 (BioGRID) [PMID 33961781]; SIRPD (BioGRID) [PMID 33961781]; SKI (BioGRID) [PMID 25670202]; SNRNP40 (BioGRID) [PMID 37689310]; SPARC (HPRD) [PMID 2745554]; TCAP (IntAct/BioGRID) [PMID 23414517]; TGOLN2 (BioGRID) [PMID 35696571]; TINAGL1 (IntAct/BioGRID) [PMID 26186194, 28514442, 33961781]; TMPO (IntAct/BioGRID) [PMID 26496610]; TOP3B (BioGRID) [PMID 35748872]; TRIM25 (BioGRID) [PMID 29117863]; TTR (BioGRID/HPRD) [PMID 9307034]; TULP3 (BioGRID) [PMID 33961781]; UBC (BioGRID) [PMID 28190767]; VIRMA (BioGRID) [PMID 29507755]; VWA1 (HPRD) [PMID 16407285]; WDR76 (BioGRID) [PMID 31353912]; ZNF408 (IntAct/BioGRID) [PMID 28514442, 33961781]; ZNF444 (BioGRID) [PMID 33961781].